Set: abnormal fetal cardiomyocyte physiology
Species: Mus musculus (genes given as human orthologs)
Database: Harmonizome dataset MPO Gene-Phenotype Associations
Description: any functional anomaly of fetal and neonatal heart cells that undergo proliferation and are not yet terminally differentiated into binucleate or multinucleate cardiac myocytes (Mammalian Phenotype Ontology, MP_0011390)
Link: http://www.informatics.jax.org/searches/Phat.cgi?id=MP:0011390
Set type: phenotype
Association: gene-phenotype associations from phenotyping studies of knockout mice
Measurement: association by various assays depending on phenotype

Genes (34):
- ABL1 (ABL proto-oncogene 1, non-receptor tyrosine kinase)
- ADAM17 (ADAM metallopeptidase domain 17)
- CALCRL (calcitonin receptor like receptor)
- CDKN1B (cyclin dependent kinase inhibitor 1B)
- CHD7 (chromodomain helicase DNA binding protein 7)
- CXADR (CXADR cell adhesion molecule)
- FENDRR (FOXF1 adjacent non-coding developmental regulatory RNA)
- FGF16 (fibroblast growth factor 16)
- FGF9 (fibroblast growth factor 9)
- FGFR1 (fibroblast growth factor receptor 1)
- GATA4 (GATA binding protein 4)
- GBE1 (1,4-alpha-glucan branching enzyme 1)
- GYS1 (glycogen synthase 1)
- HDAC2 (histone deacetylase 2)
- HOPX (HOP homeobox)
- HSD11B2 (hydroxysteroid 11-beta dehydrogenase 2)
- HTR2B (5-hydroxytryptamine receptor 2B)
- IGF2 (insulin like growth factor 2)
- JARID2 (jumonji and AT-rich interaction domain containing 2)
- KRAS (KRas proto-oncogene, GTPase)
- MAPK11 (mitogen-activated protein kinase 11)
- MYCN (MYCN proto-oncogene, bHLH transcription factor)
- NACA (nascent polypeptide associated complex subunit alpha)
- NCOA6 (nuclear receptor coactivator 6)
- NFAT5 (nuclear factor of activated T cells 5)
- NOS3 (nitric oxide synthase 3)
- RBP4 (retinol binding protein 4)
- RBPJ (recombination signal binding protein for immunoglobulin kappa J region)
- SOS1 (SOS Ras/Rac guanine nucleotide exchange factor 1)
- TBX20 (T-box transcription factor 20)
- TERC (telomerase RNA component)
- TGFBR3 (transforming growth factor beta receptor 3)
- TXNRD2 (thioredoxin reductase 2)
- YWHAE (tyrosine 3-monooxygenase/tryptophan 5-monooxygenase activation protein epsilon)
